Stem cell, Muscle
Mus musculus, CellMarker 2.0

Cell Ontology: CL:0000034
Papers: Transcriptional landscape of myogenesis from human pluripotent stem cells reveals a key role of TWIST1 in maintenance of skeletal muscle progenitors. eLife 2020 (PMID 32011235)
Tissue: Muscle
Condition: normal

Marker genes (4):
- Pax7 (paired box 7): experiment (PMID 32011235)
- Barx2 (BarH-like homeobox 2): experiment (PMID 32011235)
- Sdc3 (syndecan 3): experiment (PMID 32011235)
- Pax3 (paired box 3): experiment (PMID 32011235)
